# HCMV Late Events R-HSA-9610379

Organism: Homo sapiens
Source: Enrichr library Reactome 2022
Set type: genes taking part in a curated pathway
Resource: https://reactome.org/download-data

Genes (91):
H2AC11, H3C7, MVB12A, CHMP1A, RNASE7, H2BC12, VPS25, CHMP2A, NUP62, TSG101, NUP54, CEBPD, NUP37, H2AC1, H2BC13, H2AC6, H2BC4, NDC1, H2AC4, NUP155, CHMP4B, H2AC21, HSD17B4, NUP205, H2BC21,
RANBP2, NUP210, H2BC1, IRS1, NUP93, H2BC3, CHMP2B, H2AC19, NUP107, VPS37A, POM121, VPS37D, H2AC7, CD46, TXN2, VPS37B, VPS28, H2BC17, CHMP6, H2BC18, H2AC20, UBAP1, H4C15, H2BC11, H2BC14,
H2BC15, POM121C, VPS37C, NUP153, PCSK2, NUP88, NUP85, H2BC26, NUP58, SEH1L, NUP43, RRM1, CHMP7, NUP98, TARBP1, H2AC14, NUP214, RNF103-CHMP3, H2BC5, H2BC9, H2AC12, NUP188, NUP160, NUP133, NUP50,
SEC13, NUP35, VPS4A, NUP42, TPR, SNF8, AAAS, UCN3, H3C13, H2AC25, CHMP4C, HNRNPK, TRMU, PCSK1, MVB12B, VPS36
